Curated Gene Ontology annotations of one organism (part 1 of 2)
Evidence codes: EXP inferred from experiment; IDA direct assay; IMP mutant phenotype; IPI physical interaction; ISS sequence or structural similarity; NAS non-traceable author statement; TAS traceable author statement

ATP biosynthetic process (biological process, GO:0006754)
- TGFB1 (Transforming growth factor beta-1 proprotein): involved in, ISS

CD4-positive, alpha-beta T cell costimulation (biological process, GO:0035783)
- CD81 (CD81 antigen): involved in, ISS

CD4-positive, alpha-beta T cell lineage commitment (biological process, GO:0043373)
- CTSL (Procathepsin L): involved in, ISS

CXCL12-activated CXCR4 signaling pathway (biological process, GO:0038160)
- CXCR4 (C-X-C chemokine receptor type 4): involved in, ISS

DNA damage response (biological process, GO:0006974)
- TP53 (Cellular tumor antigen p53): involved in, ISS

DNA repair (biological process, GO:0006281)
- PARK7 (Parkinson disease protein 7 homolog): involved in, ISS

DNA topological change (biological process, GO:0006265)
- TOP1 (DNA topoisomerase 1): involved in, ISS

G protein-coupled receptor signaling pathway (biological process, GO:0007186)
- GPR15 (G protein-coupled receptor 15): involved in, ISS

MAPK cascade (biological process, GO:0000165)
- MOS (Proto-oncogene serine/threonine-protein kinase mos): involved in, ISS

T cell costimulation (biological process, GO:0031295)
- CAV1 (Caveolin-1): involved in, ISS

T cell differentiation (biological process, GO:0030217)
- CD4 (T-cell surface glycoprotein CD4): involved in, ISS PMID:1533274

T cell selection (biological process, GO:0045058)
- CD4: involved in, ISS PMID:9551897

actin filament polymerization (biological process, GO:0030041)
- ANG (Angiogenin): involved in, ISS

activation of innate immune response (biological process, GO:0002218)
- TRIM5 (Tripartite motif-containing protein 5): involved in, ISS

activation of protein kinase B activity (biological process, GO:0032148)
- PPIA (Peptidyl-prolyl cis-trans isomerase A): involved in, ISS

acute-phase response (biological process, GO:0006953)
- AHSG (Alpha-2-HS-glycoprotein): involved in, ISS

adenylate cyclase-inhibiting G protein-coupled receptor signaling pathway (biological process, GO:0007193)
- CXCR4: involved in, ISS

adenylate cyclase-inhibiting dopamine receptor signaling pathway (biological process, GO:0007195)
- DRD3 (D(3) dopamine receptor): involved in, ISS

angiogenesis (biological process, GO:0001525)
- ANG: involved in, ISS
- GPR15: involved in, ISS

antigen processing and presentation of peptide antigen (biological process, GO:0048002)
- CTSL: involved in, ISS

antiviral innate immune response (biological process, GO:0140374)
- APOBEC3G (DNA dC->dU-editing enzyme APOBEC-3G): involved in, IDA PMID:16378963

apoptotic process (biological process, GO:0006915)
- STK4 (Serine/threonine-protein kinase 4): involved in, ISS
- PPIA: involved in, ISS

bicarbonate transport (biological process, GO:0015701)
- CFTR (Cystic fibrosis transmembrane conductance regulator): involved in, ISS

bone development (biological process, GO:0060348)
- GJA1 (Gap junction alpha-1 protein): involved in, ISS

bone mineralization (biological process, GO:0030282)
- AHSG: involved in, NAS PMID:3474608

bone remodeling (biological process, GO:0046849)
- GJA1: involved in, ISS

calcium-independent cell-cell adhesion (biological process, GO:0016338)
- CLDN4 (Claudin-4): involved in, ISS

calcium-mediated signaling (biological process, GO:0019722)
- DEFB1 (Beta-defensin 1): involved in, ISS

cardiac epithelial to mesenchymal transition (biological process, GO:0060317)
- TGFB2 (Transforming growth factor beta-2 proprotein): involved in, ISS

cardiac muscle cell proliferation (biological process, GO:0060038)
- TGFB2: involved in, ISS

cardioblast differentiation (biological process, GO:0010002)
- TGFB2: involved in, ISS

caveola assembly (biological process, GO:0070836)
- CAV2 (Caveolin-2): involved in, ISS PMID:12633858

cell adhesion (biological process, GO:0007155)
- CD9 (CD9 antigen): involved in, ISS

cell adhesion molecule production (biological process, GO:0060352)
- PPIA: involved in, ISS

cell migration (biological process, GO:0016477)
- TGFB2: involved in, ISS

cell morphogenesis (biological process, GO:0000902)
- TGFB2: involved in, ISS

cell population proliferation (biological process, GO:0008283)
- YPEL5 (Protein yippee-like 5): involved in, IMP PMID:20580816

cell surface receptor signaling pathway via JAK-STAT (biological process, GO:0007259)
- STAT1 alpha (Signal transducer and activator of transcription): involved in, ISS

cell-cell junction organization (biological process, GO:0045216)
- TGFB1: involved in, ISS
- TGFB2: involved in, ISS

cellular detoxification of aldehyde (biological process, GO:0110095)
- PARK7: involved in, ISS

cellular detoxification of methylglyoxal (biological process, GO:0140041)
- PARK7: involved in, ISS

cellular response to cAMP (biological process, GO:0071320)
- CFTR: involved in, ISS

cellular response to cadmium ion (biological process, GO:0071276)
- DAXX (Death domain-associated protein 6): involved in, ISS

cellular response to copper ion (biological process, GO:0071280)
- DAXX: involved in, ISS

cellular response to cytokine stimulus (biological process, GO:0071345)
- CXCR4: involved in, ISS

cellular response to diamide (biological process, GO:0072738)
- DAXX: involved in, ISS

cellular response to forskolin (biological process, GO:1904322)
- CFTR: involved in, ISS

cellular response to heat (biological process, GO:0034605)
- DAXX: involved in, ISS

cellular response to lipopolysaccharide (biological process, GO:0071222)
- VIM (Vimentin): involved in, ISS

cellular response to low-density lipoprotein particle stimulus (biological process, GO:0071404)
- CD81: involved in, ISS

cellular response to muramyl dipeptide (biological process, GO:0071225)
- VIM: involved in, ISS

cellular response to oxidative stress (biological process, GO:0034599)
- PARK7: involved in, ISS
- PPIA: involved in, ISS

cellular response to sodium arsenite (biological process, GO:1903936)
- DAXX: involved in, ISS

cellular response to transforming growth factor beta stimulus (biological process, GO:0071560)
- TGFB1: involved in, ISS

cellular response to unfolded protein (biological process, GO:0034620)
- DAXX: involved in, ISS

cellular response to zinc ion (biological process, GO:0071294)
- MT2 (Metallothionein-2): involved in, ISS
- MT1 (Metallothionein-1): involved in, ISS

cellular senescence (biological process, GO:0090398)
- TP53: involved in, ISS

chloride transmembrane transport (biological process, GO:1902476)
- CFTR: involved in, ISS

cholesterol metabolic process (biological process, GO:0008203)
- SOAT2 (Sterol O-acyltransferase 2): involved in, ISS
- SOAT1 (Sterol O-acyltransferase 1): involved in, IDA PMID:11294643

chondrocyte differentiation (biological process, GO:0002062)
- TGFB1: involved in, ISS

chromatin organization (biological process, GO:0006325)
- MOS: involved in, ISS (happens during female meiosis II)

chromatin remodeling (biological process, GO:0006338)
- TOP1: involved in, ISS

circadian behavior (biological process, GO:0048512)
- TP53: involved in, ISS

circadian regulation of gene expression (biological process, GO:0032922)
- TOP1: involved in, ISS

collagen catabolic process (biological process, GO:0030574)
- CTSL: involved in, ISS

collagen fibril organization (biological process, GO:0030199)
- TGFB2: involved in, ISS

cytolysis in another organism (biological process, GO:0051715)
- GBP1 (Guanylate-binding protein 1): involved in, ISS

cytoplasmic stress granule assembly (biological process, GO:0034063)
- ANG: involved in, ISS

cytosolic ribosome assembly (biological process, GO:0042256)
- C1QBP (Complement component 1 Q subcomponent-binding protein, mitochondrial): involved in, ISS

defense response to Gram-negative bacterium (biological process, GO:0050829)
- DEFB1: involved in, ISS

defense response to Gram-positive bacterium (biological process, GO:0050830)
- DEFB1: involved in, ISS

defense response to bacterium (biological process, GO:0042742)
- GBP1: involved in, ISS

defense response to protozoan (biological process, GO:0042832)
- GBP1: involved in, ISS

defense response to virus (biological process, GO:0051607)
- APOBEC3G: involved in, ISS

detoxification of copper ion (biological process, GO:0010273)
- PARK7: involved in, ISS

detoxification of hydrogen peroxide (biological process, GO:0061691)
- PARK7: involved in, ISS

diacylglycerol metabolic process (biological process, GO:0046339)
- DGAT1 (Diacylglycerol O-acyltransferase 1): involved in, ISS

dopamine biosynthetic process (biological process, GO:0042416)
- TGFB2: involved in, ISS

double-strand break repair (biological process, GO:0006302)
- BABAM2 (BRISC and BRCA1-A complex member 2): involved in, ISS

elastin catabolic process (biological process, GO:0060309)
- CTSL: involved in, ISS

embryonic digestive tract development (biological process, GO:0048566)
- TGFB2: involved in, ISS

endoplasmic reticulum organization (biological process, GO:0007029)
- CAV2: involved in, ISS

endoplasmic reticulum to Golgi vesicle-mediated transport (biological process, GO:0006888)
- CD81: involved in, ISS

endothelial cell activation (biological process, GO:0042118)
- PPIA: involved in, ISS

enkephalin processing (biological process, GO:0034230)
- CTSL: involved in, ISS

entrainment of circadian clock by photoperiod (biological process, GO:0043153)
- TP53: involved in, ISS

epithelial cell differentiation (biological process, GO:0030855)
- TGFB2: acts upstream of, ISS

epithelial to mesenchymal transition (biological process, GO:0001837)
- TGFB1: involved in, ISS
- TGFB2: involved in, ISS

establishment of meiotic spindle orientation (biological process, GO:0051296)
- MOS: involved in, ISS (happens during female meiosis I)

extracellular matrix assembly (biological process, GO:0085029)
- TGFB1: involved in, ISS

extrinsic apoptotic signaling pathway (biological process, GO:0097191)
- TGFB1: involved in, ISS
- TGFB2: involved in, ISS

eye development (biological process, GO:0001654)
- TGFB2: involved in, ISS

fusion of sperm to egg plasma membrane involved in single fertilization (biological process, GO:0007342)
- CD9: involved in, ISS

glial cell migration (biological process, GO:0008347)
- TGFB2: involved in, ISS

glucose homeostasis (biological process, GO:0042593)
- PARK7: involved in, ISS

hair follicle development (biological process, GO:0001942)
- TGFB2: involved in, ISS

hair follicle morphogenesis (biological process, GO:0031069)
- TGFB2: involved in, ISS

heart development (biological process, GO:0007507)
- TGFB2: involved in, ISS

heart morphogenesis (biological process, GO:0003007)
- TGFB2: involved in, ISS

hematopoietic progenitor cell differentiation (biological process, GO:0002244)
- TGFB1: involved in, ISS

hematopoietic stem cell proliferation (biological process, GO:0071425)
- ANG: involved in, ISS

hemopoiesis (biological process, GO:0030097)
- TGFB2: involved in, ISS

hippo signaling (biological process, GO:0035329)
- STK4: involved in, ISS

humoral immune response mediated by circulating immunoglobulin (biological process, GO:0002455)
- CD81: involved in, ISS

hyaloid vascular plexus regression (biological process, GO:1990384)
- DRD2 (D(2) dopamine receptor): involved in, ISS

hyaluronan catabolic process (biological process, GO:0030214)
- TGFB1: involved in, ISS

immune response (biological process, GO:0006955)
- AHSG: involved in, NAS PMID:3474608

immunological synapse formation (biological process, GO:0001771)
- CD81: involved in, ISS

innate immune response (biological process, GO:0045087)
- DEFB1: involved in, ISS

insulin receptor signaling pathway (biological process, GO:0008286)
- IRS1 (Insulin receptor substrate 1): involved in, ISS

insulin secretion (biological process, GO:0030073)
- PARK7: involved in, ISS

insulin-like growth factor receptor signaling pathway (biological process, GO:0048009)
- IRS1: involved in, ISS

interleukin-15-mediated signaling pathway (biological process, GO:0035723)
- IL15 (Interleukin-15): involved in, ISS

intermediate filament organization (biological process, GO:0045109)
- VIM: involved in, ISS

intracellular pH elevation (biological process, GO:0051454)
- CFTR: involved in, ISS

leukocyte chemotaxis (biological process, GO:0030595)
- PPIA: involved in, ISS

macrophage fusion (biological process, GO:0034238)
- CD81: involved in, ISS

male meiotic nuclear division (biological process, GO:0007140)
- ASZ1 (Ankyrin repeat, SAM and basic leucine zipper domain-containing protein 1): involved in, ISS

meiotic spindle organization (biological process, GO:0000212)
- MOS: involved in, ISS (happens during female meiosis II)

melanin biosynthetic process (biological process, GO:0042438)
- ASIP (Agouti-signaling protein): involved in, ISS

membrane hyperpolarization (biological process, GO:0060081)
- CFTR: involved in, ISS

membrane protein intracellular domain proteolysis (biological process, GO:0031293)
- TGFB1: involved in, ISS

metanephric mesenchymal cell differentiation (biological process, GO:0072162)
- STAT1 alpha: involved in, ISS

metanephric mesenchymal cell proliferation involved in metanephros development (biological process, GO:0072136)
- STAT1 alpha: involved in, ISS

methylglyoxal metabolic process (biological process, GO:0009438)
- PARK7: NOT involved in, ISS

microtubule-based transport (biological process, GO:0099111)
- GJA1: involved in, ISS

mitochondrion organization (biological process, GO:0007005)
- CAV2: involved in, ISS
- PARK7: involved in, ISS

mitotic G2 DNA damage checkpoint signaling (biological process, GO:0007095)
- BABAM2: involved in, ISS

monoacylglycerol biosynthetic process (biological process, GO:0006640)
- DGAT1: involved in, ISS

multicellular organismal-level water homeostasis (biological process, GO:0050891)
- CFTR: involved in, ISS

myoblast fusion involved in skeletal muscle regeneration (biological process, GO:0014905)
- CD81: involved in, ISS
- CD9: involved in, ISS

negative regulation of DNA-templated transcription (biological process, GO:0045892)
- TGFB1: involved in, ISS
- TP53: involved in, ISS
- DAXX: involved in, IMP PMID:17081986
- Q15JD5 (Protein PML): involved in, ISS

negative regulation of ERK1 and ERK2 cascade (biological process, GO:0070373)
- SPRY2 (Protein sprouty homolog 2): involved in, ISS

negative regulation of JUN kinase activity (biological process, GO:0043508)
- DNAJA1 (DnaJ homolog subfamily A member 1): involved in, ISS

negative regulation of MDA-5 signaling pathway (biological process, GO:0039534)
- C1QBP: involved in, ISS

negative regulation of RIG-I signaling pathway (biological process, GO:0039536)
- C1QBP: involved in, ISS

negative regulation of activation of membrane attack complex (biological process, GO:0001971)
- CD59 (CD59 glycoprotein): involved in, ISS

negative regulation of adenylate cyclase-activating G protein-coupled receptor signaling pathway (biological process, GO:0106072)
- ASIP: involved in, ISS

negative regulation of angiogenesis (biological process, GO:0016525)
- Q15JD5: involved in, ISS
- STAT1 alpha: involved in, ISS

negative regulation of apoptotic process (biological process, GO:0043066)
- ANG: involved in, ISS
- DNAJA1: involved in, ISS

negative regulation of blood vessel endothelial cell migration (biological process, GO:0043537)
- TGFB1: involved in, ISS

negative regulation of bone mineralization (biological process, GO:0030502)
- AHSG: involved in, ISS

negative regulation of canonical NF-kappaB signal transduction (biological process, GO:0043124)
- STAT1 alpha: involved in, ISS

negative regulation of canonical Wnt signaling pathway (biological process, GO:0090090)
- CAV1: involved in, ISS

negative regulation of cell cycle (biological process, GO:0045786)
- TGFB1: involved in, ISS

negative regulation of cell growth (biological process, GO:0030308)
- TGFB1: involved in, ISS
- TP53: involved in, ISS
- Q15JD5: involved in, ISS
- GJA1: involved in, ISS
- TGFB2: involved in, ISS

negative regulation of cell population proliferation (biological process, GO:0008285)
- TGFB1: involved in, ISS
- TES (Testin): involved in, ISS
- TGFB2: involved in, ISS

negative regulation of cell-cell adhesion mediated by cadherin (biological process, GO:2000048)
- TGFB1: involved in, ISS

negative regulation of complement activation (biological process, GO:0045916)
- CD59: involved in, ISS

negative regulation of complement-dependent cytotoxicity (biological process, GO:1903660)
- CD59: involved in, ISS

negative regulation of defense response to virus (biological process, GO:0050687)
- C1QBP: involved in, ISS

negative regulation of double-strand break repair via homologous recombination (biological process, GO:2000042)
- C1QBP: involved in, ISS

negative regulation of endothelial cell proliferation (biological process, GO:0001937)
- CAV2: involved in, ISS
- STAT1 alpha: involved in, ISS

negative regulation of epithelial cell proliferation (biological process, GO:0050680)
- TGFB1: involved in, ISS
- TGFB2: involved in, ISS

negative regulation of epithelial to mesenchymal transition (biological process, GO:0010719)
- SPRY2: involved in, ISS

negative regulation of fat cell differentiation (biological process, GO:0045599)
- TGFB1: involved in, ISS

negative regulation of gene expression (biological process, GO:0010629)
- TGFB1: involved in, ISS
- DAXX: involved in, ISS

negative regulation of growth (biological process, GO:0045926)
- MT2: involved in, ISS
- MT1: involved in, ISS

negative regulation of hyaluronan biosynthetic process (biological process, GO:1900126)
- TGFB1: involved in, ISS

negative regulation of interleukin-12 production (biological process, GO:0032695)
- C1QBP: involved in, ISS

negative regulation of lens fiber cell differentiation (biological process, GO:1902747)
- SPRY2: involved in, ISS

negative regulation of mRNA splicing, via spliceosome (biological process, GO:0048025)
- C1QBP: involved in, ISS

negative regulation of macrophage cytokine production (biological process, GO:0010936)
- TGFB1: involved in, ISS
- TGFB2: involved in, ISS

negative regulation of metanephric nephron tubule epithelial cell differentiation (biological process, GO:0072308)
- STAT1 alpha: involved in, ISS

negative regulation of metaphase/anaphase transition of meiotic cell cycle (biological process, GO:1902103)
- MOS: involved in, ISS (happens during female meiosis II)

negative regulation of myoblast differentiation (biological process, GO:0045662)
- TGFB1: involved in, ISS

negative regulation of oxidative stress-induced intrinsic apoptotic signaling pathway (biological process, GO:1902176)
- PPIA: involved in, ISS

negative regulation of platelet aggregation (biological process, GO:0090331)
- CD9: involved in, ISS

negative regulation of protein K48-linked ubiquitination (biological process, GO:0061944)
- PPIA: involved in, ISS

negative regulation of protein kinase activity (biological process, GO:0006469)
- PPIA: involved in, ISS

negative regulation of protein phosphorylation (biological process, GO:0001933)
- PPIA: involved in, ISS

negative regulation of protein ubiquitination (biological process, GO:0031397)
- SPRY2: involved in, ISS

negative regulation of reactive oxygen species biosynthetic process (biological process, GO:1903427)
- PARK7: involved in, ISS

negative regulation of skeletal muscle tissue development (biological process, GO:0048642)
- TGFB1: involved in, ISS

negative regulation of smooth muscle cell proliferation (biological process, GO:0048662)
- ANG: involved in, ISS

negative regulation of stress-activated MAPK cascade (biological process, GO:0032873)
- PPIA: involved in, ISS

negative regulation of transcription by RNA polymerase II (biological process, GO:0000122)
- C1QBP: involved in, ISS
- CAV1: involved in, ISS

negative regulation of transforming growth factor beta receptor signaling pathway (biological process, GO:0030512)
- SPRY2: involved in, ISS

negative regulation of translation in response to stress (biological process, GO:0032055)
- ANG: involved in, ISS

negative regulation of type II interferon production (biological process, GO:0032689)
- C1QBP: involved in, ISS

neuron development (biological process, GO:0048666)
- TGFB2: involved in, ISS

neutrophil activation (biological process, GO:0042119)
- IL15: involved in, ISS
- CAMP (Cathelicidin antimicrobial peptide): involved in, ISS

neutrophil chemotaxis (biological process, GO:0030593)
- TGFB2: involved in, ISS
- PPIA: involved in, ISS

non-canonical inflammasome complex assembly (biological process, GO:0160075)
- GBP1: involved in, ISS

nucleotide-excision repair (biological process, GO:0006289)
- TP53: involved in, ISS

obsolete vesicle docking (biological process, GO:0048278)
- CAV2: involved in, ISS PMID:12743374

odontoblast differentiation (biological process, GO:0071895)
- TGFB1: involved in, ISS

oligodendrocyte apoptotic process (biological process, GO:0097252)
- TP53: involved in, ISS

osteoclast fusion (biological process, GO:0072675)
- CD81: involved in, ISS

paracellular transport (biological process, GO:0160184)
- CLDN4: involved in, ISS

paranodal junction assembly (biological process, GO:0030913)
- CD9: involved in, ISS

phosphate-containing compound metabolic process (biological process, GO:0006796)
- TGFB1: involved in, ISS

phosphatidylinositol 3-kinase/protein kinase B signal transduction (biological process, GO:0043491)
- C1QBP: involved in, ISS

platelet activation (biological process, GO:0030168)
- PPIA: involved in, ISS

platelet aggregation (biological process, GO:0070527)
- PPIA: involved in, ISS

positive chemotaxis (biological process, GO:0050918)
- MET (Hepatocyte growth factor receptor): involved in, ISS

positive regulation of B cell activation (biological process, GO:0050871)
- CD81: involved in, ISS

positive regulation of B cell receptor signaling pathway (biological process, GO:0050861)
- CD81: involved in, ISS

positive regulation of CD4-positive, alpha-beta T cell proliferation (biological process, GO:2000563)
- CD81: involved in, ISS

positive regulation of DNA repair (biological process, GO:0045739)
- BABAM2: involved in, ISS

positive regulation of DNA-templated transcription (biological process, GO:0045893)
- STAT1 alpha: involved in, ISS

positive regulation of ERK1 and ERK2 cascade (biological process, GO:0070374)
- TGFB1: involved in, ISS

positive regulation of MAPK cascade (biological process, GO:0043410)
- CD81: involved in, ISS
- MOS: involved in, ISS (happens during female meiotic nuclear division); involved in, ISS (happens during female meiotic nuclear division; has input UniProtKB:Q63844; has input UniProtKB:P63085)
- TRIM5: involved in, ISS
- PPIA: involved in, ISS

positive regulation of NAD(P)H oxidase activity (biological process, GO:0033864)
- PARK7: involved in, ISS

positive regulation of SMAD protein signal transduction (biological process, GO:0060391)
- TGFB1: involved in, ISS
- TGFB2: involved in, ISS

positive regulation of T cell activation via T cell receptor contact with antigen bound to MHC molecule on antigen presenting cell (biological process, GO:2001190)
- CD81: involved in, ISS

positive regulation of T cell receptor signaling pathway (biological process, GO:0050862)
- CD81: involved in, ISS

positive regulation of T-helper 2 cell cytokine production (biological process, GO:2000553)
- CD81: involved in, ISS

positive regulation of acute inflammatory response to antigenic stimulus (biological process, GO:0002866)
- PARK7: involved in, ISS

positive regulation of apoptotic process (biological process, GO:0043065)
- DNAJA1: involved in, ISS
- TP53: involved in, ISS
- C1QBP: involved in, ISS
- STAT1 alpha: acts upstream of or within positive effect, ISS

positive regulation of axon extension (biological process, GO:0045773)
- VIM: involved in, ISS

positive regulation of blood vessel endothelial cell migration (biological process, GO:0043536)
- TGFB1: involved in, ISS

positive regulation of canonical NF-kappaB signal transduction (biological process, GO:0043123)
- TRIM5: involved in, ISS

positive regulation of cardioblast differentiation (biological process, GO:0051891)
- TGFB2: involved in, ISS

positive regulation of cell adhesion (biological process, GO:0045785)
- C1QBP: involved in, ISS

positive regulation of cell adhesion mediated by integrin (biological process, GO:0033630)
- TGFB2: involved in, ISS

positive regulation of cell cycle (biological process, GO:0045787)
- TGFB2: involved in, ISS

positive regulation of cell growth (biological process, GO:0030307)
- TGFB2: involved in, ISS

positive regulation of cell migration (biological process, GO:0030335)
- TGFB1: involved in, ISS

positive regulation of cell population proliferation (biological process, GO:0008284)
- TGFB1: involved in, ISS
- TGFB2: involved in, ISS
- STAT1 alpha: involved in, ISS

positive regulation of chemotaxis (biological process, GO:0050921)
- TGFB1: involved in, ISS

positive regulation of collagen biosynthetic process (biological process, GO:0032967)
- TGFB1: involved in, ISS

positive regulation of dendritic cell chemotaxis (biological process, GO:2000510)
- C1QBP: involved in, ISS

positive regulation of dopamine receptor signaling pathway (biological process, GO:0060161)
- CAV2: involved in, ISS PMID:15569306

positive regulation of endothelial cell chemotaxis (biological process, GO:2001028)
- MET: involved in, ISS

positive regulation of endothelial cell proliferation (biological process, GO:0001938)
- ANG: involved in, ISS

positive regulation of epidermal growth factor receptor signaling pathway (biological process, GO:0045742)
- TGFB1: acts upstream of, ISS

positive regulation of epithelial cell migration (biological process, GO:0010634)
- VIM: involved in, ISS
- TGFB2: involved in, ISS

positive regulation of epithelial to mesenchymal transition (biological process, GO:0010718)
- TGFB1: involved in, ISS
- TGFB2: involved in, ISS

positive regulation of fibroblast migration (biological process, GO:0010763)
- TGFB1: involved in, ISS

positive regulation of flagellated sperm motility involved in capacitation (biological process, GO:0060474)
- DEFB1: involved in, ISS

positive regulation of gene expression (biological process, GO:0010628)
- TGFB1: involved in, ISS

positive regulation of heart contraction (biological process, GO:0045823)
- TGFB2: involved in, ISS

positive regulation of immune response (biological process, GO:0050778)
- TGFB2: involved in, ISS

positive regulation of inflammatory response to antigenic stimulus (biological process, GO:0002863)
- CD81: involved in, ISS

positive regulation of integrin biosynthetic process (biological process, GO:0045726)
- TGFB2: acts upstream of, ISS

positive regulation of interleukin-17 production (biological process, GO:0032740)
- TGFB1: involved in, ISS

positive regulation of intrinsic apoptotic signaling pathway (biological process, GO:2001244)
- TP53: involved in, ISS

positive regulation of isotype switching to IgA isotypes (biological process, GO:0048298)
- TGFB1: involved in, ISS

positive regulation of microglia differentiation (biological process, GO:0014008)
- TGFB1: involved in, ISS

positive regulation of microtubule nucleation (biological process, GO:0090063)
- HSPA1 (Heat shock 70 kDa protein 1): involved in, ISS

positive regulation of mitochondrial translation (biological process, GO:0070131)
- C1QBP: involved in, ISS

positive regulation of neuron apoptotic process (biological process, GO:0043525)
- TGFB2: involved in, ISS

positive regulation of neutrophil chemotaxis (biological process, GO:0090023)
- C1QBP: involved in, ISS

positive regulation of oxidative phosphorylation uncoupler activity (biological process, GO:2000277)
- PARK7: involved in, ISS

positive regulation of peptidyl-tyrosine phosphorylation (biological process, GO:0050731)
- IL15: involved in, ISS

positive regulation of phagocytosis (biological process, GO:0050766)
- IL15: involved in, ISS
- AHSG: involved in, ISS

positive regulation of phosphatidylinositol 3-kinase/protein kinase B signal transduction (biological process, GO:0051897)
- C1QBP: involved in, ISS
- TGFB2: involved in, ISS

positive regulation of protein import into nucleus (biological process, GO:0042307)
- TGFB1: involved in, ISS

positive regulation of protein localization (biological process, GO:1903829)
- VIM: involved in, ISS

positive regulation of protein metabolic process (biological process, GO:0051247)
- TGFB1: involved in, ISS

positive regulation of protein phosphorylation (biological process, GO:0001934)
- PPIA: involved in, ISS

positive regulation of protein secretion (biological process, GO:0050714)
- ANG: involved in, ISS
- TGFB1: involved in, ISS
- TGFB2: involved in, ISS

positive regulation of protein-containing complex assembly (biological process, GO:0031334)
- TGFB1: involved in, ISS

positive regulation of pyroptotic inflammatory response (biological process, GO:0140639)
- GBP1: involved in, ISS

positive regulation of receptor clustering (biological process, GO:1903911)
- CD81: involved in, ISS

positive regulation of stress-activated MAPK cascade (biological process, GO:0032874)
- TGFB2: involved in, ISS

positive regulation of substrate adhesion-dependent cell spreading (biological process, GO:1900026)
- C1QBP: involved in, ISS

positive regulation of superoxide anion generation (biological process, GO:0032930)
- TGFB1: involved in, ISS

positive regulation of timing of catagen (biological process, GO:0051795)
- TGFB2: involved in, ISS

positive regulation of transcription by RNA polymerase II (biological process, GO:0045944)
- TGFB1: involved in, ISS
- TP53: involved in, ISS
- TP73 (Tumor protein p73): involved in, ISS

positive regulation of trophoblast cell migration (biological process, GO:1901165)
- C1QBP: involved in, ISS

Organism: Chlorocebus aethiops
